Compound: plerixafor
Species: Homo sapiens
Database: DrugCentral

Targets (5):
- ACKR3 (atypical chemokine receptor 3): agonist; pEC50 6.85; gpcr
- CCR2 (C-C motif chemokine receptor 2): pIC50 10.4; gpcr
- CCR4 (C-C motif chemokine receptor 4): antagonist; pIC50 6.19; gpcr
- CXCL12 (C-X-C motif chemokine ligand 12): cytokine
- CXCR4 (C-X-C motif chemokine receptor 4): partial agonist; mechanism of action; pKi 6.05; gpcr
